MELHO
Homo sapiens, Harmonizome dataset CCLE Cell Line Gene Expression Profiles

Human melanoma; established from the primary tumor of a woman with melanoma in 1976; cells express mRNA of the oncogene c-myc. (BRENDA Tissue and Enzyme Source Ontology, BTO_0001587)

Set type: cell line
Association: gene-cell line associations by differential expression of gene across cell lines
Measurement: gene expression by microarray

High expression (397):
LINC00589, LRGUK, LURAP1, CDC16, WDR46, ST6GALNAC3, CDK2, SAMM50, AKR1A1, SMPD2, ATP1A1, SCML4, ATP6V0D2, PACSIN2, PLXNC1, ZFYVE16, MLANA, PRKG2, FAXC, ST3GAL6, CNDP1, GAPDHS, PARVB, ENTHD1, EMILIN2,
NUP50, CHCHD3, AGAP3, TTYH2, TDRD3, MICAL1, CD300LD-AS1, DLD, TSPAN3, OSTM1, MAGEB6, POMGNT1, CLRN1-AS1, MINAR1, NAP1L4, ZNF689, SLC45A2, TESK2, RDH8, ATOX1, RELL1, FMN1, LOC340357, MITF, FAHD2A,
OPN1SW, OR2K2, PMEL, ZCCHC9, DCT, POMP, TGFBRAP1, ANKRD9, CD63, PPY, SDCBP, PRDM7, XPNPEP3, ITGA9, SORT1, MAD2L1BP, B3GNT1, ZCCHC17, IDI2-AS1, GPR137B, SNU13, ANKRD54, ACSL3, HMGB4, TRAF3IP2,
GSTP1, STX7, TMEM229B, ALKBH3, NT5DC1, TBC1D7, ZNF697, UCN2, GSTO1, ZNF114, ZNF295-AS1, DOCK9, TMEM163, TARBP2, STUB1, IGSF3, HADHB, SMUG1, IGSF8, MTFMT, CAPN3, OR5E1P, SPRING1, BCAS3, BCAN,
MTMR9LP, CEACAM1, KIN, CLDN20, SNCA, MAT1A, RPS6KA5, SCARB1, NCKAP5L, EYA3, PLA2G6, LRRC4, BCAP29, ARPC1B, LYRM2, NPAS2, MC1R, MDH1, SLCO5A1, LAMA1, SLC5A4, BRI3, CCDC136, POLR3G, REV3L,
GYPC, DIP2B, AP1S2, DLL3, UBL3, UBAP1L, UNC45B, ETNPPL, ATP6V1E1, AMDHD2, TIMM50, C10orf90, LMF2, ST7, DIPK1B, GNPTAB, NSG1, FASTKD2, FAM234B, ATP6V1F, SLC27A3, RASSF3, COQ3, H2AZ1, SIRPA,
DIPK1C, ST8SIA1, PHF5A, SLC25A13, ACO2, GDF3, CSTB, SLC11A2, PARD6G, SCUBE2, APOLD1, PASD1, RXYLT1, MRPS11, OMG, BIRC7, PIM3, SRRD, PLK3, KIAA0930, SPATS1, APOO, KLF14, WDFY1, KCNN2,
TRPV2, SDC3, QPCT, ROPN1, SLC35B4, CAPG, CPN1, NAV2, MEGF10, NDUFAF5, ATP6V0C, CYP27A1, MBP, MBLAC1, RAB27A, DDT, ITPKB, FLYWCH1, CHCHD6, C11orf24, DCPH1, POLR2F, BOLA3, DNAJA4, RALB,
NAV2-AS4, IGSF11, IMMP2L, LINC00520, TRIM63, MIEF1, TRPM1, RRAGD, ANKRD6, SCO2, GYG2, OSBPL9, MELTF, TECPR1, IRS4, LINC00488, ZBTB24, CA14, HCG22, IHO1, GPM6B, HTN1, SLC67A1, PEX1, RORB,
CYB5R5, RLBP1, CNPY2, ZBTB20-AS1, RAB32, HCCAT5, RAB7A, OCA2, IFNA21, PWP1, PHLDA2, IFT81, CYGB, TRMU, CHPT1, COPS8, OR7C1, DYNC1I1, LINC00473, NCAPH2, MFAP3L, CD5L, MAP6D1, LRRC34, SEMA5A,
CCL18, SNRNP25, EGF, ACACB, MAFF, TLNRD1, GPR143, TBC1D16, PRTG, SLC37A3, ACP5, LARP4, PNPLA3, ZNF441, FAM167B, HPS4, SMIM29, NEDD4L, LOC285000, ZNF208, LGI3, FANCD2OS, H2BC9, LARS2, SS18L1,
RHOQ, QDPR, PARL, TEDDM1, NSUN5P1, TULP4, CHL1-AS2, PDE4B, SNX10, UBE2M, APOD, PGAP6, PAX3, NCK2, CYP8B1, PPT2, C14orf39, RBX1, CHCHD10, TNFRSF14, UBE3C, FYCO1, PCMT1, TUBB4A, LONRF1,
IL12RB2, MMP17, FYN, MRPL46, CD68, NRIP3, MMP14, TTLL4, SLC16A6, OXNAD1, TFPT, TANGO2, ELOVL2, GHR, FBXL7, XYLB, TYR, DEFB126, HTR6, FABP7, EGLN1, MIMS1, TMEM147, CDK2AP1, LAMTOR5,
C19orf12, RHEB, SKIC8, GML, SOX6, NRP2, LOC100507477, PIK3R3, EXD1, RPH3A, NAA11, MTFR1L, WIPI1, ADCY2, MCAM, PHACTR1, ZC3HC1, GDF11, ASCL3, CDK5R1, FNIP2, UBE2B, C4orf17, POPDC1, TMEM98,
ADCY1, AFG3L2, VPS33B, CPA2, TMTC2, ALG14, DRD3, SMIM13, PFKFB4, ATP5MC3, ECHDC1, HTN3, MRPL41, ZNF326, ETV5, HEY1, NMRK2, DYNC1H1, CTLA4, SF3B2, MRPL21, SLC22A23, BEST1, AHCYL2, KCNG3,
DGKI, KRTAP1-3, GPRC5B, PLEKHO2, SYT5, CLCN7, ASAH1, AFG1L, CFAP161, SPRYD4, LSMEM1, CABLES1, GABRQ, LINC00486, PRSS33, LOC157273, HPS5, VGF, KLHL7, SLC31A1, CREBL2, IGF2R

Low expression (108):
NT5C2 MIB2 SPOP ODAD3 ZRANB3 UBQLN2 LOC100506730 ADK TTC17 LOC100288123 KIAA0753 OGT PNP ZBTB5 XPA GABRG1 WDR44 SH3BP5L LOC100505912 TCF24 COG7 FAM47B RABGAP1 MSL3 PACS2
ZNF232 PRRT2 PPP1R13L SLC9A3-OT1 TFE3 KCNV2 GPER1 ANO3 UCN ALDH8A1 LINC00189 FOXP4 RPRML CAMK2G IFT20 C2orf68 SPATA33 CYLD SSR4 ALCAM ZBTB44 WDR45 RELA XIAP BKGD
ZNF510 RSPRY1 PDIA2 SGMS1 PAWR TMEM258 TRIM8 H3C1 CTC1 ATRX SIAH1 RNF169 APLN LOC100506236 ZNF75D PIGC MPPED1 LTBP3 LINC00314 VAMP4 GPR61 FTSJ1 ALG13 DESI2 CCNY
AIG1 ATOSA PNRC1 MSANTD4 ASMTL AMMECR1 NPEPPS PSMD7 RTN3 VENTXP1 CUEDC2 SHOC2 TUG1 METTL25B LINC00342 RBIS RNF103 ST8SIA4 ARRDC3 BRD3OS SLC29A3 TMEM91 THAP2 ORC5 PF4
ENPEP ING4 SMCR8 KIF26B DRC8 LTA MED19 TBCK
